Lake et al.Science.In7, Brain
Homo sapiens, CellMarker 2.0

Cell Ontology: CL:0000540
Papers: Neuronal subtypes and diversity revealed by single-nucleus RNA sequencing of the human brain. Science (New York, N.Y.) 2016 (PMID 27339989)
Tissue: Brain
Condition: normal

Marker genes (6):
- AOX1 (aldehyde oxidase 1): single-cell sequencing (PMID 27339989)
- COL24A1 (collagen type XXIV alpha 1 chain): single-cell sequencing (PMID 27339989)
- DSP (desmoplakin): single-cell sequencing (PMID 27339989)
- HPGD (15-hydroxyprostaglandin dehydrogenase): single-cell sequencing (PMID 27339989)
- PLD1 (phospholipase D1): single-cell sequencing (PMID 27339989)
- STK32B (serine/threonine kinase 32B): single-cell sequencing (PMID 27339989)
